HIC2 (HIC ZBTB transcriptional repressor 2)
Homo sapiens, ChEA3 tissue library, endocrine glands

Content: genes co-expressed with the factor in samples of this tissue

Co-expressed genes (300):
GLA, KLHL26, SCML1, KLHL15, RPL7AP65, CCNT1, RRP8, PPP2R2A, NEU1, ELK1, CBARP, KYAT1, TXNL4B, USPL1, COX10, ARL5B, TMEM38B, RASAL2, ZNF324, MIMS1, RLF, ZFYVE1, NOS1AP, PPP1R15A, MED26,
CTSA, GPATCH3, SLC3A2, RCOR1, RBBP5, PUM1, ZNF878, ADNP2, CCNE1, AMH, WDR49, PI4K2A, KPNA4, CD160, ELF4, MAP7D2, VAPA, TAF9, LSMEM1, MTND5P26, CELF1, ADCY10, ELL, TUFT1, MXD1,
AOC2, ATG14, USP36, LY96, HUS1, CABLES2, SCYL2, TEX10, M6PR, ZNF317, TCF24, CTD-2540L5.9, ATP6V0D1, DIPK2A, SLC35A2, CHD1, CTD-2410N18.5, MTND4P32, NPIPB6, CCT6A3P, ZNF35, LCORL, NUP58, WDCP, E2F3,
MAP3K19, NUFIP2, AMDHD2, SIRT1, SRP72P2, PLEKHF2, SAR1A, GEM, TXLNG, SDCBP, ZBTB34, MARK2P8, RBM15, HMGB1P14, PPM1AP1, RNF114, RPL21P121, YTHDF2, RP11-18B3.2, CCNT2, GET4, LIN54, ZNF654, OSTM1, PLD6,
GPR3, VCPKMT, RP11-392O18.2, PI4KAP2, NUP153, SLC19A2, OVGP1, ZNF695, RBM27, RPL12P24, GOLGA6A, MAGEA2, SRFBP1, POLR3D, CBL, FASTKD5, DLX2, RP11-393I2.2, ONECUT2, ZNF207, DNA2, AC009022.1, ALKBH1, SLC7A5P2, PPM1D,
CDC25A, PRPF38A, ADAM20, IFRD1, RHBDD3, MAFG, PIP4P1, CBX5P1, RP11-111F5.2, ZBTB11, ZNF433, MTCYBP32, RP11-635N19.2, UVRAG, TXNDC16, ZNF322P1, CLCN5, CXADR, SEC61A2, ZNF887P, RAB8B, AC004980.7, THAP1, RBM24, RP11-14I17.1,
SRPK2, ATP6V0E1, GS1-124K5.12, HRH1, GAS2L3, CTD-2561J22.2, PLAGL2, FBXO33, ILRUN, DNTTIP2, ODC1, AP5Z1, PRPF40A, DYRK3, ZBTB43, CTBP2P8, ZNF670, CTD-3074O7.11, ZNF530, C4orf46, TYW1, SOCS4, SPTY2D1, RPS26P6, PTP4A1,
CHRM4, NEURL2, B3GNT5, LAMP2, EIF5, CDK5R1, MIPEPP1, YES1, TBC1D3I, PWWP2A, FRAT2, PSEN1, ZFTRAF1, NFKBIB, RP11-767N6.2, RP4-814D15.1, TAF2, AKAP17BP, RRN3, UBXN7, SLC7A5P1, TMBIM6, RYBP, ZNF441, EIF5A2,
ZBED6, YWHAG, NCR3LG1, XRCC2, EZH2, RRAGD, RP11-18B3.3, PEX13, MARK2P17, HBS1L, LINGO3, SOCS1, RP11-737O24.3, ZFYVE26, ZNF300, TRMT61A, KCTD7, ETF1, RRAGC, WIPF2, TIMM22, HBP1, SAMD8, SHOX2, CFHR3,
FAM53C, MAP1LC3B, MTATP6P19, AF111168.1, DNAJC2, CLDN19, ESF1, SNAPC1, RELT, VPS26C, DOHH, NPM1P26, MYSM1, CNTN2, CCDC83, MAGEA3, RP11-544O24.2, BTN2A3P, GNL2, CD300LB, KCNE5, EYA3, SNX8, OCLM, TET3,
GPC5, ZNF292, TYW1B, RAD18, RP11-456P18.2, OTUD3, ZSCAN20, LTB4R2, COX6A1P2, RRP12, PVR, PSMD8, LATS2, MAGEA2B, CFAP20, TMCO1, USP49, GAD2, ABHD17B, PPRC1, TOP3A, ATAD5, AC002075.3, NEMP1, TRPM7,
RP11-38C17.1, ADAM21, RNF138, RP11-235P11.1, ARL8B, SAP130, RP11-575G13.2, WNT16, SBNO1, APC2, MKLN1, HNRNPMP1, MTPN, INTS2, CDK2, HEXB, ATAD2, THAP12P3, VGF, GINS3, ZNF367, CDC23, CD164, NFYA, COA7
